microRNA set: Usf2
Species: Mus musculus
Database: miEAA, miRTarBase mature

microRNAs (3):
- mmu-miR-362-3p
- mmu-miR-329-3p
- mmu-miR-466i-3p
